# PARAOXON

Organism: Homo sapiens
Source: DSigDB
Evidence: Therapeutic Target Database

Inhibitor (5):
FAAH ACHE CA2 CNR1 CA1
